ABCG8
Homo sapiens, miEAA, miRTarBase mature

microRNAs (134):
- hsa-miR-6779-5p
- hsa-miR-6778-3p
- hsa-miR-650
- hsa-miR-1207-5p
- hsa-miR-455-3p
- hsa-miR-6504-3p
- hsa-miR-1976
- hsa-miR-512-3p
- hsa-miR-17-5p
- hsa-miR-4776-3p
- hsa-miR-4279
- hsa-miR-603
- hsa-miR-1470
- hsa-miR-5590-5p
- hsa-miR-1910-3p
- hsa-miR-3919
- hsa-miR-7151-3p
- hsa-miR-1226-3p
- hsa-miR-372-3p
- hsa-miR-6511a-5p
- hsa-miR-634
- hsa-miR-186-3p
- hsa-miR-4675
- hsa-miR-130a-3p
- hsa-miR-4656
- hsa-miR-302c-3p
- hsa-miR-6780a-5p
- hsa-miR-4659b-5p
- hsa-miR-4741
- hsa-miR-5001-5p
- hsa-miR-6799-5p
- hsa-miR-19b-1-5p
- hsa-miR-6516-5p
- hsa-miR-26b-3p
- hsa-miR-526b-3p
- hsa-miR-4722-3p
- hsa-miR-20b-5p
- hsa-miR-4498
- hsa-miR-124-3p
- hsa-miR-20a-5p
- hsa-miR-618
- hsa-miR-5089-5p
- hsa-miR-181b-2-3p
- hsa-miR-767-5p
- hsa-miR-3123
- hsa-miR-3664-5p
- hsa-miR-302a-3p
- hsa-miR-1292-3p
- hsa-miR-6747-3p
- hsa-miR-19b-2-5p
- hsa-miR-4290
- hsa-miR-302b-3p
- hsa-miR-6883-5p
- hsa-miR-30b-3p
- hsa-miR-454-3p
- hsa-miR-7975
- hsa-miR-301a-3p
- hsa-miR-6866-5p
- hsa-miR-6893-5p
- hsa-miR-149-3p
- hsa-miR-6829-5p
- hsa-miR-762
- hsa-miR-6808-5p
- hsa-miR-520g-3p
- hsa-miR-6727-3p
- hsa-miR-6499-3p
- hsa-miR-498-5p
- hsa-miR-940
- hsa-miR-519d-3p
- hsa-miR-130b-3p
- hsa-miR-6829-3p
- hsa-miR-3689b-3p
- hsa-miR-106b-5p
- hsa-miR-4731-5p
- hsa-miR-4714-3p
- hsa-miR-619-5p
- hsa-miR-7106-5p
- hsa-miR-6836-3p
- hsa-miR-1827
- hsa-miR-8485
- hsa-miR-520b-3p
- hsa-miR-335-5p
- hsa-miR-6506-5p
- hsa-miR-3689c
- hsa-miR-181b-3p
- hsa-miR-490-3p
- hsa-miR-384
- hsa-miR-5589-5p
- hsa-miR-7851-3p
- hsa-miR-6086
- hsa-miR-3620-5p
- hsa-miR-302e
- hsa-miR-4783-5p
- hsa-miR-520h
- hsa-miR-653-3p
- hsa-miR-150-5p
- hsa-miR-4763-3p
- hsa-miR-5571-3p
- hsa-miR-4659a-5p
- hsa-miR-6791-3p
- hsa-miR-106a-5p
- hsa-miR-4438
- hsa-miR-93-5p
- hsa-miR-301b-3p
- hsa-miR-19a-5p
- hsa-miR-520d-3p
- hsa-miR-3666
- hsa-miR-6785-5p
- hsa-miR-4530
- hsa-miR-3192-5p
- hsa-miR-4326
- hsa-miR-5001-3p
- hsa-miR-373-3p
- hsa-miR-520c-3p
- hsa-miR-4295
- hsa-miR-4671-3p
- hsa-miR-6823-5p
- hsa-miR-520a-3p
- hsa-miR-6080
- hsa-miR-4728-5p
- hsa-miR-4537
- hsa-miR-302d-3p
- hsa-miR-4257
- hsa-miR-411-5p
- hsa-miR-4420
- hsa-miR-4492
- hsa-miR-2467-3p
- hsa-miR-3612
- hsa-miR-1273h-5p
- hsa-miR-377-5p
- hsa-miR-520e-3p
- hsa-miR-922
- hsa-miR-3689a-3p
- hsa-miR-1587
